Gene list: HP_INCREASED_INTRAMYOCELLULAR_LIPID_DROPLETS
Species: Homo sapiens
Database: MSigDB 2026.2.Hs, Human Phenotype Ontology
Description: Increased intramyocellular lipid droplets. An abnormal increase in intracellular lipid droplets In a muscle. The number and size of these drops can increase with somd disorders of lipid metabolism affecting muscle. See PMID 20691590 for histological images. [https://orcid.org/0000-0002-0736-9199, PMID:20691590]
Exact source: HP:0012240

Members (30):
- COX15 (cytochrome c oxidase assembly factor COX15)
- SCO2 (synthesis of cytochrome C oxidase 2)
- MIPEP (mitochondrial intermediate peptidase)
- COXFA4 (cytochrome c oxidase associated subunit FA4)
- NDUFS4 (NADH:ubiquinone oxidoreductase subunit S4)
- SURF1 (SURF1 cytochrome c oxidase assembly factor)
- ABHD5 (abhydrolase domain containing 5, lysophosphatidic acid acyltransferase)
- COX10 (cytochrome c oxidase assembly factor heme A:farnesyltransferase COX10)
- MT-TS1 (mitochondrially encoded tRNA serine 1 (UCN))
- SCO1 (synthesis of cytochrome C oxidase 1)
- FASTKD2 (FASTK mitochondrial RNA regulator 2)
- GABRA3 (gamma-aminobutyric acid type A receptor subunit alpha3)
- STAC3 (SH3 and cysteine rich domain 3)
- SCN4A (sodium voltage-gated channel alpha subunit 4)
- COX6B1 (cytochrome c oxidase subunit 6B1)
- TACO1 (translational activator of cytochrome c oxidase I)
- SDHA (succinate dehydrogenase complex flavoprotein subunit A)
- CACNA1S (calcium voltage-gated channel subunit alpha1 S)
- CHCHD10 (coiled-coil-helix-coiled-coil-helix domain containing 10)
- COX6A2 (cytochrome c oxidase subunit 6A2)
- MT-TN (mitochondrially encoded tRNA asparagine)
- HMGCR (3-hydroxy-3-methylglutaryl-CoA reductase)
- AFG3L2 (AFG3 like matrix AAA peptidase subunit 2)
- COQ8A (coenzyme Q8A)
- KCNE3 (potassium voltage-gated channel subfamily E regulatory subunit 3)
- SUCLG1 (succinate-CoA ligase GDP/ADP-forming subunit alpha)
- ISCU (iron-sulfur cluster assembly enzyme)
- KCNJ18 (potassium inwardly rectifying channel subfamily J member 18)
- PNPLA2 (patatin like domain 2, triacylglycerol lipase)
- MSTO1 (misato mitochondrial distribution and morphology regulator 1)
